# E2F5 (E2F transcription factor 5)

Organism: Homo sapiens
Source: ChEA3 tissue library, colon
Content: genes co-expressed with the factor in samples of this tissue

Co-expressed genes (300):
MTBP, ZGRF1, AFG2A, FBXO22, THADA, TAS2R4, TUT4, PCNX2, PMS1, SCLT1, ZNG1A, ZNF519, MMS22L, CCDC150, BRIP1, KNTC1, SREK1, TBC1D32, STXBP4, EDRF1, BRCA2, PTCD3, ZNF100, DLEU1, CEP295,
ZNF121, GRIN2B, CCDC66, PIAS2, ACACA, ZNF594, NAA25, HELLS, ZNF431, TRPM7, USP49, ICE2, BLOC1S6, FAM204A, ATR, ELP2, TAS2R19, DNAH14, TMEM182, GARNL3, ZNG1E, TRIM59, G2E3, VTI1A, TMEM161B,
LRP2BP, ALOX12P2, PCNX4, RTTN, ZCCHC8, PAXBP1, VASH2, ZNF714, ZNF107, ATG12, MCM9, MTAP, LCORL, BRWD1, NUP35, ZNF616, SMAD2, AGO3, SHPRH, KPNA5, COA1, RBM12B, DLEU7, MDN1, SCAI,
PHF20L1, POLQ, CFAP54, ZNF207, RP11-47I22.4, ZNF678, MIR9-1HG, KRR1, MEGF11, SOD2, TYW5, ZNF738, CTD-2026D20.3, RBM26, RAPGEF6, ATM, N4BP2L2, CFAP70, MRE11, DOCK3, ARSG, INTS6, RP11-124L9.2, ADGRV1, ARAP2,
CPSF6, RP11-646I6.3, ATAD5, MED12L, LBHD1, VWDE, UGGT2, ZCCHC4, ARIH1, RPGRIP1L, GAPDHP55, ZNF695, TAS2R14, MED17, ZNF708, SPICE1, ZNF680, ZC3H8, ZNF639, TEX10, AL590235.1, GDAP1, ZNF766, KIAA1958, SEPTIN7P2,
IMPG2, TAS2R20, ARHGAP11B, ODF2L, PNPLA3, CYP19A1, HELB, CCNYL2, ZNF283, DDHD1, DNTTIP2, TAS2R46, SUZ12P1, PTPN4, LRRC49, L3MBTL1, MORC4, ZRANB3, C1GALT1P1, CEP76, ANKRD36B, NBPF9, FANCD2, TEX9, GVQW1,
KIF20B, DNAH10, ANKLE2, FSIP2, TBC1D8B, ZNF543, ANKRD36, GPR22, TVP23C, ANKRD18A, CEP135, ASB3, RP11-288H12.3, TAS2R31, DHODH, RIF1, AC004813.1, TMEM45A, OR51A10P, NUP107, ZZZ3, SBF2, ATF7IP2, DDX50P1, OR51K1P,
SMG1P1, STK3, PAPOLG, LINC02210, CSPP1, ZNF451, MCPH1, DNAJC10, ACTR3B, VPS13B, ZNF7, ZNF765, POC1B, ZNF8, MRPL42, RGS17, IL1RAPL1, TMEM212, TUBGCP4, TAS2R30, ZBTB20, CA5B, RANBP17, SYCP2L, ZNF169,
UBAP1L, QTRT2, FSD1L, RP11-777B9.1, YAF2, ZNF280D, ZNF780B, CFAP418, OR51I1, USP33, MTF2, MPHOSPH9, ESCO2, ZBTB37, PRR4, ANGEL2, CNOT2, RPAP2, DCAF16, SPATS2, RP11-343C2.10, LA16C-431H6.6, HMGA2, ZNF969P, TSPAN19,
RGS6, ATCAY, KIF18A, KIAA1328, ASTN2, NKAPD1, LRRC37A9P, HOGA1, OR52D1, OR51B6, RPE65, CAPS2, FIRRM, RPAIN, AC159540.14, UBR5, AC005176.2, OR51J1, ANKRD18DP, PPIP5K2, NEDD4, OR51M1, GABPB1, ASB14, DNAH6,
AC104389.31, AC009022.1, ZNF544, ANKRD36C, ZNF788P, RP11-673D15.8, RPL23P4, RP11-75A9.3, PNPT1, S100PBP, ZNF670-ZNF695, TBC1D30, RP11-10O17.1, XRCC2, ZNF589, MAB21L3, SLC60A2, TAS2R50, CEP78, CFAP43, RBM17P2, MIPOL1, GEN1, TAS2R3, AP000866.1,
TAS2R18P, PAXIP1, ICA1L, RIMKLBP2, OR51Q1, AC104297.1, TTN, FNTA, XPNPEP3, LRBA, NRDE2, RP11-451F14.1, YPEL1, POU5F1B, GULP1, OR51I2, MDM2, FBXO42, PACRGL, GSTO2, PTCD2, FAM161A, HIF1AN, NME7, GOLGA8R
